# PD134556

Organism: Homo sapiens
Source: Probes & Drugs

Targets (12):
- HDAC1 (histone deacetylase 1): biochemical pActivity 6.06
- HDAC10 (histone deacetylase 10): biochemical pActivity 6.06
- HDAC11 (histone deacetylase 11): biochemical pActivity 6.06
- HDAC2 (histone deacetylase 2): biochemical pActivity 6.06
- HDAC3 (histone deacetylase 3): biochemical pActivity 6.06
- HDAC4 (histone deacetylase 4): biochemical pActivity 6.06
- HDAC5 (histone deacetylase 5): biochemical pActivity 6.06
- HDAC6 (histone deacetylase 6): biochemical pActivity 6.06
- HDAC7 (histone deacetylase 7): biochemical pActivity 6.06
- HDAC8 (histone deacetylase 8): biochemical pActivity 6.06
- HDAC9 (histone deacetylase 9): biochemical pActivity 6.06
- HSP90AA1 (heat shock protein 90 alpha family class A member 1): biochemical pActivity 7.25
